# increased duration of mitotic DNA damage checkpoint during cellular response to UV during mitotic S phase

Organism: Schizosaccharomyces pombe
Source: PomBase single-locus phenotype annotations

A cell cycle checkpoint phenotype in which the duration of cell cycle arrest or delay due to regulation by any mitotic DNA damage checkpoint is greater than in wild type during a cellular response to ultraviolet (UV) light, when cells are exposed to UV during S phase of the mitotic cell cycle.

Genes whose perturbation gives this phenotype (2):
- eso1 (mitotic cohesin N-acetyltransferase/DNA polymerase eta Eso1 fusion protein): eso1-D147N (amino_acid_mutation, Not assayed or wild type, microscopy) PMID:26652183
- rad51 (RecA family recombinase RAD51): rad51delta (deletion, microscopy) PMID:26652183

Identifier: FYPO:0005627
Synonyms: delayed DNA damage checkpoint deactivation during cellular response to UV during mitotic S phase; increased duration of mitotic DNA damage checkpoint after UV irradiation during S phase; increased duration of mitotic DNA damage checkpoint during cellular response to S phase exposure to UV; prolonged DNA damage checkpoint during cellular response to UV during mitotic S phase
Parent terms: is a increased duration of mitotic DNA damage checkpoint during cellular response to UV
